Gene list: PMC6928941 F2
Species: Homo sapiens
Database: Enrichr library PFOCR Pathways 2023
Study: PMC6928941
Set type: genes read from a pathway figure of a published paper
Resource: https://pfocr.wikipathways.org/

Genes (9):
AMBRA1 ATG13 ATG14 CA1 LRRK2 MTOR NR1I3 TFEB VIT
